ZNF425 (zinc finger protein 425)
Homo sapiens, DoRothEA, low-confidence levels D and E

Confidence scale: A (highest, curated) to E (lowest, predicted from motifs or co-expression)

Confidence E, positive mode of regulation (193):
TOM1L2, ZFP64, HDAC11, ZFP41, RPP25L, PGBD2, NLRX1, IP6K1, MED18, MRPL45, TNFRSF10B, DHFR2, ZNF594, BOLA1, ITFG2, MCAT, VPS11, KLHL27, SUFU, CBY1, MINDY1, SUOX, C22orf46P, ZNF843, ALKBH4,
TK2, SETMAR, INTS5, ATL1, MAP10, SAP30L, TIGD5, TRIM4, ZNF696, SIRT4, ASB8, DGCR2, ZNF835, DIS3L, MARF1, TADA2B, NAIF1, ZKSCAN3, CPLANE2, PPP2R5D, FAM32A, SMG8, RNF20, TUBD1, PPP1R10,
IFT38, SENP8, TMEM203, TTF1, KCTD1, HIRIP3, HOMEZ, ZFP3, ZNF362, DNAL4, GLE1, TIRAP, USP19, SLC25A38, APC2, NUP214, ZNF574, ASH2L, GTF3C4, MAGEE1, ATP13A3, ZNF33B, ZNF862, ZNF319, IQCE,
PIGV, AMIGO1, DCAF11, IFT22, CCDC121, GLMP, UBTF, THAP11, TBCC, BPNT1, LSM14B, CENPBD1P, ZNF691, FAM50B, ZNF74, TRAPPC2L, KLHDC9, LRRC47, ZNHIT3, ZSWIM3, PFKM, CD99L2, ZNF213, FOXRED2, CDK2,
ZNF607, ZNF174, TSPYL5, AKAP3, ZNF777, OSGEPL1, IRAK1BP1, SNAP29, PIGP, KAT14, ZNF585B, TAB1, ZNF658, AGBL5, B4GAT1, CYB5D2, DPF2, ZNF646, GMPR2, MOCS3, HEXIM2, BRD3OS, ERCC4, MLYCD, RXRA,
NOA1, EP300, ZC3H4, R3HCC1, CCDC51, PEX11A, BRF2, ZNF554, QNG1, MRPL10, ZNF391, KRCC1, XPC, CLSTN1, VPS33A, ZNF16, CBX7, PXMP4, ZNF786, ZBTB14, DNAI4, CCDC127, C14orf93, CCDC87, PRPF6,
CTDSPL, NUDT7, ZC3H13, TPRG1L, IFT70B, NT5DC1, CNNM3, NCOA6, PMM1, PATZ1, FAM161B, PEX12, BCAS3, SALL2, BICRAL, SPACA9, LRTOMT, KBTBD7, BCDIN3D, ARMC7, PDK2, KLHL22, MTNAP1, DET1, DSTYK,
SH3BP5L, THAP10, SIX5, VMA22, RWDD2B, NFYC, FRAT1, ARIH2OS, THNSL1, SAP130, CCDC97, LANCL1, CLBA1, ZDHHC4, PIP4K2B, ARHGEF37, USP51, RPRD2
